Organism: Homo sapiens
Source: LncTarD

Positively regulated targets (2):
- BCL2 (BCL2 apoptosis regulator): Cervical cancer, cell proliferation(+);metastasis process(+);apoptosis process(-); PMID 31210294
- p-AKT: Cervical cancer, cell proliferation(+);metastasis process(+);apoptosis process(-); PMID 31210294

Negatively regulated targets (1):
- BAX (BCL2 associated X, apoptosis regulator): Cervical cancer, cell proliferation(+);metastasis process(+);apoptosis process(-); PMID 31210294

Regulator (lncRNA or gene): MELTF (melanotransferrin)
